Hairy Cell Leukemia
Homo sapiens, DisGeNET, all sources

UMLS: C0023443
Class: Neoplastic Process

Score 0.3 or more (2):
BRAF, MAP2K1

Score 0.1 to 0.3 (2):
CCND1 CD22

Score below 0.1, mostly text-mined (139):
ITGAX, TNF, MAP2K7, BCL2, SOX11, BTK, MS4A1, CDKN1B, IGH, IL2RA, IL6, CD200, TP53, IGHV4-34, KRT20, CD19, EPHB2, IL2, ISG20, MAPK1, KLF2, ADA, ANXA1, RHOH, BCR,
CD79B, CDKN2A, IFNA1, IFNA13, IFNG, IL1B, ITGAE, MME, NCAM1, NOTCH2, RAF1, ZHX2, IGHV3OR16-7, IGHV3-69-1, TBX21, FCRL5, LOC102723407, LOC102724971, ABL1, ANXA5, APOH, ATM, CD1D, CD38, CD40,
CD44, CD81, CDKN2B, CR2, CSF3, CYP19A1, EGF, CTTN, ERBB2, F2R, FLT3, GDF1, CXCR3, GSTP1, HEXB, HLA-DRB1, IFI27, IL1A, IL3, IL3RA, IL4, CXCL8, IL10, ITGB2, ITK,
LTA, MCL1, KMT2A, ABCC1, MYD88, NDUFAB1, PAX5, SERPINA5, ENPP1, ABCB1, PIK3CA, PIK3CB, PIK3CD, PIK3CG, PSMD9, PTH, RNH1, ROCK1, SPN, SYN2, TRBV20OR9-2, TERC, TGFB1, CLLS2, ENC1,
SKAP1, SYNJ2, DOK2, GRAP2, BCL2L11, ABCB6, NSA2, CIB1, ZNRD2, DCTN6, PPP1R13L, PPARGC1A, CD160, TBC1D9, ACSBG1, PRAME, SMUG1, B3GAT1, IGHV3-33, IGHV3-30, IGHV3-21, IGHV1-2, IGLJ3, TMED7, DBR1,
SHC3, AICDA, CPAT1, RAPH1, MARCKSL1, WLS, TNFRSF13C, ALKBH3, IFNL3, TICAM2, TMED7-TICAM2, PCAT1, MYMX, H3P23
